Curated Gene Ontology annotations of one organism
Evidence codes: IDA direct assay

potassium channel inhibitor activity (molecular function, GO:0019870)
- P60165 (Potassium channel toxin alpha-KTx 11.2): enables, IDA PMID:14561751
- P60164 (Potassium channel toxin alpha-KTx 11.1): enables, IDA PMID:14561751

toxin activity (molecular function, GO:0090729)
- P60165: enables, IDA PMID:14561751
- P60164: enables, IDA PMID:14561751

venom-mediated inhibition of voltage-gated potassium channel activity (biological process, GO:0044562)
- P60165: involved in, IDA in interaction with taxon 8353 PMID:14561751
- P60164: involved in, IDA in interaction with taxon 8353 PMID:14561751

extracellular region (cellular component, GO:0005576)
- P60165: located in, IDA PMID:14561751; located in, IDA PMID:10542442
- P60164: located in, IDA PMID:14561751; located in, IDA PMID:10542442

Organism: Parabuthus villosus
